# regulation of flagellated sperm motility (GO:1901317)

Organism: Mus musculus
Source: miEAA, GO Annotations indirect mature

microRNAs (3):
mmu-miR-324-3p, mmu-miR-124-3p, mmu-miR-1a-3p
